Nevus psiloliparus
Homo sapiens, Human Phenotype Ontology gene annotations

Nevus psiloliparus is a rare fatty tissue nevus that is a marker for encephalocraniocutaneous lipomatosis, a neurocutaneous syndrome with ocular and central nervous system anomalies. Clinically, nevus psiloliparus is often described as a congenital alopecia and appears as an irregularly shaped, circumscribed area of alopecia on the scalp. Histopathology demonstrates a near-complete absence of mature hair follicles with preservation of arrector pili muscles and mature adipocytes within the dermis.

Identifier: HP:0034587
Parent terms: is a Nevus

Genes with this phenotype in their diseases (1):
- FGFR1 (fibroblast growth factor receptor 1): encephalocraniocutaneous lipomatosis (OMIM:613001, 5/5)
